Organism: Sus scrofa
Source: Gene Ontology annotations
Aspect: biological process
Evidence codes: IEA electronic annotation

Genes annotated directly (1):
- TPPP (tubulin polymerization promoting protein): involved in, IEA

Further genes annotated to more specific terms (3):
- NIN (ninein)
- MZT1 (mitotic spindle organizing protein 1)
- CEP192 (centrosomal protein 192)

GO term: microtubule nucleation by microtubule organizing center
The 'de novo' formation of a microtubule, mediated by the microtubule organizing center.
Identifier: GO:0051418
Synonyms: microtubule nucleation by microtubule organising centre; microtubule nucleation by MTOC; microtubule organizing center-mediated microtubule nucleation; MTOC-mediated microtubule nucleation
Parent terms: is a microtubule nucleation
Child terms with annotated genes: microtubule nucleation by interphase microtubule organizing center (1); centrosome-templated microtubule nucleation (2)
